Organism: Drosophila melanogaster
Source: Gene Ontology annotations
Aspect: biological process
Evidence codes: IMP mutant phenotype

Genes annotated directly (1):
- crb (crumbs): involved in, IMP PMID:11850625; IMP PMID:15479740; IMP PMID:19567473

GO term: zonula adherens maintenance
Maintaining the zonula adherens junction, the cell-cell adherens junction formed near the apex of epithelial cells.
Identifier: GO:0045218
Parent terms: is a adherens junction maintenance
